cfa-miR-150
Canis lupus familiaris, miRDB v6.0

Method: targets predicted by MirTarget, scored from 50 to 100; a score above 80 is most likely real

Predicted targets, score 80 to 90 (58):
ADAM28, AMOTL1, ANGEL2, ARRB1, ATL2, ATP10D, CBLL1, CFB, CPD, CRTAC1, DCAF6, DEPTOR, EIF5, ETV5, FBXW11, FTO, GABRG2, GCNT2, GDAP1, GPANK1, GPM6B, HSD17B12, KLHL18, LOC102155960, LYN,
MAT2B, MBD6, MCC, MOCS1, MTCH2, MYOZ3, NAV1, NGRN, NR1D2, NRCAM, NRL, PALB2, PDE7A, PIK3R1, PKHD1, PKP4, PLAG1, PNPLA5, POLR2C, PPP2R3A, RGS5, RNF212B, RRP9, SUDS3, SUV39H2,
TAF8, TMX2, VAPA, VEZF1, WDR17, ZBTB35, ZEB1, ZFP91

Predicted targets, score 90 to 100 (15):
TADA1, TMTC3, WTAP, PCYT1A, FAM168A, TOMM70, TMOD3, NDC1, SOAT1, MARCHF6, KPNA6, TTC23L, DCPH1, PAX5, ABCB9

Transcript models since retired from RefSeq, score 80 or more (116):
XM_005628161, XM_014116676, XM_014112972, XM_014110606, XM_014113012, XM_005625766, XM_014116482, XM_014117943, XM_014120806, XM_005622360, XM_005630945, XM_014110607, XM_005627466, XM_014116683, XM_014115262, XM_014107931, XM_014120810, XM_005630943, XM_014122616, XM_014109277, XM_005619289, XM_014110605, XM_005639910, XM_014112249, XM_005618178,
XM_005627151, XM_014121644, XM_014116430, XM_005630944, XM_005630939, XM_847672, XM_014109895, XM_014117947, XM_014120559, XM_014107341, XM_014120809, XM_533443, XM_014117944, XM_014122619, XM_005638141, XM_845248, XM_014112252, XM_014110608, XM_005641962, XM_014112452, XM_005633525, XM_005633348, XM_014120812, XM_005622466, XM_005633528,
XM_005629714, XM_014121985, XM_005615816, XM_005624271, XM_005630937, XM_014120807, XM_005639668, XM_014115091, XM_005633526, XM_014117351, XM_857300, XM_014110125, XM_014120802, XM_014116681, XM_014116684, XM_014107932, XM_843488, XM_014117945, XM_014120808, XM_005633529, XM_538813, XM_005640199, XM_014114176, XM_540442, XM_014119775,
XM_005633346, XM_541265, XM_014112970, XM_005617116, XM_005628163, XM_005629715, XM_014118606, XM_005633491, XM_005616985, XM_014122621, XM_005642087, XM_014117946, XM_005639911, XM_005616984, XM_014120811, XM_014120805, XM_014113011, XM_014118601, XM_005630942, XM_014117881, XM_005618179, XM_014121984, XM_014116488, XM_005628322, XM_005627464,
XM_005627347, XM_014119773, XM_014122152, XM_539154, XM_854614, XM_014120801, XM_014122617, XM_014112790, XM_014110540, XM_005619292, XM_014120795, XM_005617113, XM_005628164, XM_014121225, XM_005615399, XM_545800
